Zymoseptoria tritici IPO323: curated Gene Ontology annotations
Source: UniProt-GOA
Evidence codes: EXP inferred from experiment; IMP mutant phenotype; ISS sequence or structural similarity; TAS traceable author statement

L-lysine biosynthetic process (biological process, GO:0009085)
- MYCGRDRAFT_39611 (Uncharacterized protein): involved in, IMP PMID:30459352

effector-mediated suppression of host pattern-triggered immunity (biological process, GO:0052034)
- Mg3LysM (Secreted LysM effector Mg3LysM): involved in, EXP PMID:24073880
- Mg1LysM (Secreted LysM effector Mg1LysM): involved in, EXP PMID:24073880

effector-mediated suppression of host pattern-triggered immunity signaling (biological process, GO:0140423)
- Mg3LysM: involved in, EXP PMID:24073880

hyphal growth (biological process, GO:0030448)
- GT2 (Type 2 glycosyltransferase): involved in, IMP PMID:29020037

melanin biosynthetic process (biological process, GO:0042438)
- PKS1 (Non-reducing polyketide synthase PKS1): involved in, IMP PMID:30459352

polyketide biosynthetic process (biological process, GO:0030639)
- PKS8 (Polyketide synthase): involved in, TAS PMID:30459352
- PKS7 (Polyketide synthase): involved in, TAS PMID:30459352

positive regulation of melanin biosynthetic process (biological process, GO:0048023)
- MYCGRDRAFT_93828 (HTH APSES-type domain-containing protein): involved in, IMP PMID:30459352

positive regulation of transcription by RNA polymerase II (biological process, GO:0045944)
- MYCGRDRAFT_93828: involved in, EXP (has input UniProtKB:F9X6V3) PMID:30459352

protein phosphopantetheinylation (biological process, GO:0018215)
- MYCGRDRAFT_91615 (holo-[acyl-carrier-protein] synthase): involved in, IMP PMID:30459352

regulation of fungal-type cell wall biogenesis (biological process, GO:0032995)
- MYCGRDRAFT_105330 (Knr4/Smi1-like domain-containing protein): involved in, EXP PMID:39787257

siderophore biosynthetic process (biological process, GO:0019290)
- NRPS1 (Carrier domain-containing protein): involved in, TAS PMID:30459352

(2E,6E)-farnesyl diphosphate synthase activity (molecular function, GO:0004337)
- GGS3 (Geranylgeranyl pyrophosphate synthase 3): enables, ISS
- GGS2 (Geranylgeranyl pyrophosphate synthase 2): enables, ISS
- GGS1 (Geranylgeranyl pyrophosphate synthase 1): enables, ISS

3-hydroxyacyl-CoA dehydratase activity (molecular function, GO:0018812)
- MYCGRDRAFT_76805 (Enoyl-CoA isomerase/hydratase MYCGRDRAFT_76805): enables, ISS

ABC-type transporter activity (molecular function, GO:0140359)
- MgAtr7 (ABC transporter domain-containing protein): enables, TAS PMID:17379549

DNA-binding transcription factor activity, RNA polymerase II-specific (molecular function, GO:0000981)
- MYCGRDRAFT_105116 (C2H2-type domain-containing protein): enables, TAS PMID:29031630

GPI mannosyltransferase activity (molecular function, GO:0004376)
- Mg61467 (Alpha-1,3/1,6-mannosyltransferase ALG2): enables, TAS PMID:21623954

L-aminoadipate-semialdehyde dehydrogenase [NAD(P)+] activity (molecular function, GO:0004043)
- MYCGRDRAFT_39611: enables, IMP PMID:30459352

PAMP receptor decoy activity (molecular function, GO:0140320)
- Mg3LysM: enables, EXP (part of effector-mediated suppression of host pattern-triggered immunity) PMID:24073880
- Mg1LysM: enables, EXP (part of effector-mediated suppression of host pattern-triggered immunity) PMID:24073880

chitin binding (molecular function, GO:0008061)
- Mg3LysM: enables, TAS PMID:24073880
- Mg1LysM: enables, TAS PMID:24073880

dimethylallyltranstransferase activity (molecular function, GO:0004161)
- GGS3: enables, ISS
- GGS2: enables, ISS
- GGS1: enables, ISS

enoyl-CoA hydratase activity (molecular function, GO:0004300)
- MYCGRDRAFT_76805: enables, ISS

geranylgeranyl diphosphate synthase activity (molecular function, GO:0004311)
- GGS3: enables, ISS
- GGS2: enables, ISS
- GGS1: enables, ISS

glycosyltransferase activity (molecular function, GO:0016757)
- GT2: enables, TAS PMID:29020037

holo-[acyl-carrier-protein] synthase activity (molecular function, GO:0008897)
- MYCGRDRAFT_91615: enables, IMP (has input UniProtKB:F9X6V3) PMID:30459352

hydroxymethylglutaryl-CoA synthase activity (molecular function, GO:0004421)
- ERG13 (Hydroxymethylglutaryl-CoA synthase MYCGRDRAFT_54740): enables, ISS

protein kinase activity (molecular function, GO:0004672)
- Hog1 (Mitogen-activated protein kinase Hog1): enables, TAS PMID:17073308

protein serine kinase activity (molecular function, GO:0106310)
- Hog1: enables, ISS

tetrahydroxynaphthalene reductase activity (molecular function, GO:0047039)
- MYCGRDRAFT_87994 (Probable tetrahydroxynaphthalene reductase MYCGRDRAFT_87994): enables, ISS

apical plasma membrane (cellular component, GO:0016324)
- CHS5 (Chitin synthase 5): located in, EXP PMID:31672687

cell septum (cellular component, GO:0030428)
- CHS5: located in, ISS

cell tip (cellular component, GO:0051286)
- CHS5: located in, ISS

cytoplasm (cellular component, GO:0005737)
- MVE1 (Developmental and secondary metabolism regulator MVE1): located in, ISS

extracellular region (cellular component, GO:0005576)
- Mgx1LysM (Secreted LysM effector Mgx1LysM): located in, ISS
- Mg1LysM: located in, EXP PMID:32574207

hyphal cell wall (cellular component, GO:0030446)
- GT2: located in, EXP PMID:29020037

nucleus (cellular component, GO:0005634)
- MVE1: located in, ISS
